# negative regulation of complement activation

Organism: Macaca mulatta
Source: Gene Ontology annotations
Aspect: biological process
Evidence codes: IEA electronic annotation

Any process that stops, prevents, or reduces the frequency, rate or extent of complement activation.

Genes annotated directly (1):
- CLU (clusterin): involved in, IEA

Further genes annotated to more specific terms (10):
CD46, CR1L, VSIG4, C4BPA, CD59, SERPING1, CR1, C4BPB, CR2, C14H11orf91

Identifier: GO:0045916
Synonyms: down regulation of complement activation; down-regulation of complement activation; downregulation of complement activation; negative regulation of complement cascade
Parent terms: is a negative regulation of immune effector process; is a negative regulation of humoral immune response; is a regulation of complement activation
Regulates: negatively regulates complement activation
Child terms with annotated genes: negative regulation of complement activation, lectin pathway (1); negative regulation of activation of membrane attack complex (3); negative regulation of complement activation, alternative pathway (1); negative regulation of complement activation, classical pathway (6)
